NR2C2 (nuclear receptor subfamily 2 group C member 2)
Homo sapiens, ChEA3 tissue library, fibroblast

Content: genes co-expressed with the factor in samples of this tissue

Co-expressed genes (300):
HUWE1, SMG1, WNK1, EP300, DDX17, CNOT1, NUP153, UBR4, NUFIP2, TRRAP, NOTCH2, ATP2A2, SRRM2, SMCR8, PRPF8, ATXN1L, STRN, ARHGAP35, MED13, AFF4, KMT2D, GSK3B, KDM2A, HTT, TRIO,
PIP5K1A, TASOR2, CDK12, HERC2, ZFYVE9, PRKDC, HIPK1, USP24, TEAD1, NSD1, TRAPPC10, TRIP12, XPO7, NUP98, ARHGEF11, TCF20, PATL1, CMTM4, ATRN, UGGT1, BLTP2, MED13L, PCNX1, PANK3, MTOR,
RALGAPB, PURB, ICE1, PDPR, GTF2I, ACIN1, WDR82, TAOK1, BTAF1, CLASP1, C15orf62, CDC42BPB, ACACA, ZZEF1, UBXN7, ARFGEF2, RNF169, UTRN, MED1, SMAD4, POLR1A, NCKAP1, PDS5A, ATP11B, SRCAP,
ECPAS, TNRC6A, XPO6, DIDO1, CRKL, SETD5, ARHGAP21, MACF1, CTNND1, PRRC2A, YAP1, CHD8, XPO1, CKAP5, URB1, TNPO1, FAM168B, UBP1, PLCG1, ADAR, ZNF664, ZNF609, WDFY3, ZKSCAN8, SP1,
MEX3C, DDX6, ANO6, UBE3C, IPO7, CSDE1, ANAPC1, DYNC1H1, CHD4, MED12, LARP1, SNRNP200, SEC16A, PEAK1, CASC3, IPO5, UBR5, DYRK1A, MCM3AP, CHD6, LLGL1, NF1, CPSF7, MAML1, B4GALT5,
WDR26, MTCL2, NUMA1, SMCHD1, AHCTF1, AFDN, SPECC1L, KIRREL1, TICRR, TNKS, HCFC1, USP9X, ZNF592, EIF4EBP2, PIK3C2A, ANKRD17, NPIPA1, PAFAH1B1, SP3, CBL, GPR107, SMURF1, DOCK1, MICAL3, MED14,
NSD2, KDM5C, MARF1, PTBP3, UNC119B, ATXN2L, EPC2, HECTD4, CREBZF, EIF4G1, ATXN7L3, GCN1, TOP2B, APP, ALMS1, OCRL, ARHGAP32, OTUD4, DMXL1, LRBA, LAMC1, HECTD1, PBX2, SPTAN1, PTPRJ,
POLR2A, CICP14, RAD23B, MYSM1, DENND11, PIP4K2B, AKT3, SIK3, CEP192, TNKS2, RNF213, XPOT, KIF1B, ARHGEF12, RGP1, STAT5B, IQGAP1, UBE4B, HNRNPU, AP1G1, CBX1, YWHAG, FEM1B, DNAJC13, SMG5,
FAT1, SPAG9, MLLT6, SLC41A1, SIPA1L1, MIB1, HIRA, DHX9, ASXL2, RP11-667M19.9, SCRN1, BRD1, MTMR3, FLNB, ANKRD50, ZFP91, CREBBP, ASXL1, SLC39A14, NUP205, PUM1, TAB2, MLEC, KIF13A, ZDHHC20,
RBM12B, GANAB, ARHGEF2, PKD1P6, AP2B1, NEURL4, ZNF217, AFF1, RPTOR, ZC3H11A, GTPBP2, EEF2, TOPBP1, AKAP11, GNAS, ATP13A3, BRAF, KMT2A, DDX39B, CYP2D8P, RBM33, KHNYN, HNRNPUL1, MFN2, HERC2P2,
SMARCD1, RBM12, LENG8, WAC, USP7, SF3B3, XPO4, ZNF532, ARFGEF1, AMER1, DIP2B, FBXW11, ABL1, PRRC2B, SMG1P1, DENND5A, DLST, FAM168A, SPEN, SMG1P3, STAG3, ZNF646, PKD1, WAPL, ZNF318,
ANKRD52, POGZ, CMTR1, INPPL1, DPY19L1, TEP1, MCL1, DAG1, RIC1, RFX7, SLC35E2B, DNHD1, SUN2, TJP1, ZNF512B, ZNF687, GTF3C1, SENP3, NEMP1, SLC7A1, SYNGAP1, AARS1, NCOA3, DOCK9, OGT
